Organism: Homo sapiens
Source: Enrichr library DisGeNET
Set type: genes associated with a disease
Resource: https://www.disgenet.org

Genes (62):
SEPTIN14, ABCA4, ADAM17, AIF1, AIFM1, AKT1, BRAF, CCK, CCKBR, CCL2, CDK4, CDKN2A, CSF1, CYP2B6, CYP2C18, CYP3A4, DCK, DCTN6, EGF, EGFR, ESR1, FGFR1, FGFR3, FREM2, GFAP,
GJA1, GNA12, HGF, IDH1, IFI27, IL13, IL2, KIT, LHFPL6, LZTR1, MDM2, MGMT, MMP9, NFKBIA, PDGFRA, PLAU, POR, PPARG, PPIG, PROM1, PSMD9, PTEN, PTGS1, PTGS2, RB1,
SOX2, STOML3, TACC1, TACC3, TICAM2, TMED7, TMED7-TICAM2, TNFRSF6B, TP53, URI1, VEGFA, ZNRD2

Gene list: gliosarcoma
